Organism: Homo sapiens
Source: DSigDB
Evidence: text mining of abstracts

Genes named with it (19):
- CD4 (CD4 molecule): PMID 22178016, 19922970, 23179680, 22089440, 20592279, 23089381
- TP53 (tumor protein p53): PMID 21177650, 21829624, 24756926, 24001612, 21775121
- TNF (tumor necrosis factor): PMID 22137923, 19875711, 23802849, 24548419, 24548419, 20212278
- IL6 (interleukin 6): PMID 21592755, 21592755, 23440427, 19766217, 19766217, 23219179
- LEP (leptin): PMID 21251684, 23928805, 19875711, 19926824, 22081610, 23518461
- RHO (rhodopsin): PMID 21518304, 24035979, 22160822, 22402950, 23886945
- IGFBP1 (insulin like growth factor binding protein 1): PMID 22612070, 24848607, 22847383, 22847383, 22847383, 21309053
- ALB (albumin): PMID 23085894, 22056150, 23665238, 20061322, 21615299
- PNPLA3 (patatin like domain 3, 1-acylglycerol-3-phosphate O-acyltransferase): PMID 21251684, 19875711, 19926824, 23518461, 24858304, 22545589
- HBB (hemoglobin subunit beta): PMID 23708169, 20514778, 23726618, 22056150, 24898302, 23975724
- ATP8A2 (ATPase phospholipid transporting 8A2): PMID 21167839, 23838211, 22427495, 22352903, 20719858, 22398388
- CYP2C8 (cytochrome P450 family 2 subfamily C member 8): PMID 23673492, 20712450, 20473727, 21511217, 21511217, 23505097
- ERBB2 (erb-b2 receptor tyrosine kinase 2): PMID 21460800, 22153616, 23015718, 24461756, 24252402
- EGFR (epidermal growth factor receptor): PMID 21080109, 20708924, 22996765, 23980091, 24001612, 24635018
- SLC25A20 (solute carrier family 25 member 20): PMID 21277351, 24044889, 20371760, 24180433, 20597970
- PLXNA3 (plexin A3): PMID 20838660, 20439627, 24626996, 23613097, 23122417, 21251478
- INS (insulin): PMID 20225548, 21850259, 23106816, 23106816, 21035757, 21088056
- GCK (glucokinase): PMID 22732642, 23379241, 21325105, 24037955, 24037955, 23385782
- CYREN (cell cycle regulator of NHEJ): PMID 22919018, 21570240, 22128128, 21763373, 21277480, 22193561

Compound: Spirapril hydrochloride
